Gene set: Lung V2 (HLCA)-ann Finest level-SMG Mucous
Species: Homo sapiens
Database: Enrichr library Azimuth 2023
Set type: marker genes of a cell type
Resource: https://azimuth.hubmapconsortium.org/

Genes (9):
- SELENOM (selenoprotein M)
- MARCKSL1 (MARCKS like 1)
- TFF3 (trefoil factor 3)
- PIGR (polymeric immunoglobulin receptor)
- MSMB (microseminoprotein beta)
- KLK11 (kallikrein related peptidase 11)
- TCN1 (transcobalamin 1)
- CRACR2B (calcium release activated channel regulator 2B)
- GOLM1 (golgi membrane protein 1)
